3-methylglutaconic aciduria type 7
Homo sapiens, Rat Genome Database disease ontology annotations

A 3-methylglutaconic aciduria that has material basis in homozygous or compound heterozygous mutation in the CLPB gene on chromosome 11q13.4.

Identifier: DOID:0110003
Synonyms: 3-methylglutaconic aciduria type VII; 3-methylglutaconic aciduria type VII, with cataracts, neurologic involvement and neutropenia; MGA7; MGCA7
Parent terms: is a 3-methylglutaconic aciduria; is a neutropenia; is a cataract
Child terms with annotated genes: 3-methylglutaconic aciduria type 7a (1); 3-methylglutaconic aciduria type 7b (2)
Evidence codes: IAGP association of genotype and phenotype

Genes annotated directly (1):
- CLPB (ClpB family mitochondrial disaggregase): IAGP from ClinVar PMID:16199547; IAGP from ClinVar PMID:25741868; IAGP from ClinVar PMID:28492532

Further genes annotated to more specific terms (1):
- ARV1 (ARV1 fatty acid homeostasis modulator)
